Neonatal inflammatory skin and bowel disease ORPHA:294023
Homo sapiens, Enrichr library Orphanet Augmented 2021

Set type: genes associated with a disease
Resource: http://www.orphadata.org/

Genes (102):
GPX8, COL12A1, YAP1, SEMA3C, LAMC1, CHST3, AC090094, ARHGEF28, RAB23, EXT1, RND3, PALLD, PTPN21, JAG1, ADAM17, TANC1, NCKAP1, APBB2, DST, CTTNBP2NL, PPFIBP1, CCN1, TGFB2, FAT1, PALS1,
SH3PXD2B, MAP4K3, ASAP2, MYO1B, WWTR1, MET, WWC2, SRPX2, EGFR, PRRG1, CCND1, KIRREL1, PLOD2, AFF4, TEAD1, ENAH, SH3BP4, ADAM9, CRIM1, LAMB1, PTPN14, PIK3C2A, MYOF, LRIG3, SH3D19,
SMAD5, ARHGAP29, PLK2, ITGAV, ITGB1, RBFOX2, FZD6, GNG12, MYO10, OSMR, RAI14, RASSF8, KITLG, CALU, FKBP9, FMNL2, DKK1, PARVA, FRMD6, ARSJ, ASPH, S100A16, CTNNB1, TRIO, ERRFI1,
SCARA3, ZNF112, AJUBA, DCBLD2, CTNND1, TJP1, RASAL2, CAMSAP2, WASL, RAPH1, AHNAK2, DOCK1, FAM114A1, TWF1, BCAR3, ITGA2, ANTXR1, FN1, SEPTIN10, ITGA3, PLS3, TPBG, SNX7, EPHA2, AMOTL2,
MID1, TMTC3
